atrial heart septal defect 3
Mus musculus, Alliance of Genome Resources disease annotations

An atrial heart septal defect type 3 that has material basis in heterozygous mutation in the myosin heavy chain-6 gene (MYH6) on chromosome 14q12.

Identifier: DOID:0110108
Synonyms: ASD3; atrial septal defect 3
Parent terms: is a atrial heart septal defect; is a genetic disease
Evidence codes: IEA electronic annotation

Associated genes (1):
- Myh6 (myosin, heavy polypeptide 6, cardiac muscle, alpha): implicated via orthology, IEA based on MYH6 (Hsa)
